GO term: extracellular region
Species: Candida parapsilosis CDC317
Database: Gene Ontology annotations
Description: The space external to the outermost structure of a cell. For cells without external protective or external encapsulating structures this refers to space outside of the plasma membrane. This term covers the host cell environment outside an intracellular parasite.
Identifier: GO:0005576
Synonyms: extracellular
Parent terms: is a cellular anatomical structure
Child terms with annotated genes: external encapsulating structure (43)
Aspect: cellular component
Evidence codes: IDA direct assay; IEA electronic annotation; IMP mutant phenotype

Genes annotated directly (5):
- CPAR2_208800 (CAP domain-containing protein): located in, IEA
- CPAR2_210600 (uncharacterized protein): located in, IEA
- LIP1: located in, IMP PMID:24626151
- SAPP1: located in, IDA PMID:19166319
- SAPP2: located in, IDA PMID:19166319

Further genes annotated to more specific terms (42):
UTR2, PLB51, SAP91, CRH11, NCE102, PGA4, BGL2, ECM331, PLB5, SUN41, RHD3, ROM2, TOS1, SAP10, PGA59, SIM1, CPAR2_403880, SAP92, ALS11, PGA1, RBT51, YWP1, SOD4, SSR1, MP65,
CHT21, CHT22, RBT1, CSA1, ECM33, CPAR2_805040, SAP9, CHT2, PIR1, PHR1, PGA30, CPAR2_701390, PGA53, PHR2, HYR31, CPAR2_202650, ALS6
